Organism: Homo sapiens
Source: miEAA, NPInter mature

microRNAs (2):
hsa-miR-96-5p hsa-miR-425-5p

microRNA set: NONHSAG033307
